Dysmenorrhea
Homo sapiens, Enrichr library DisGeNET

Set type: genes associated with a disease
Resource: https://www.disgenet.org

Genes (9):
OXT, CYP17A1, AIP, AVP, IL1RN, GPR101, CYB5A, PTGS2, CYP1A1
